Organism: Homo sapiens
Source: Harmonizome dataset HMDB Metabolites of Enzymes
Set type: metabolite
Association: protein-metabolite associations by manual literature curation
Measurement: association by literature curation

Genes (34):
- APOA1 (apolipoprotein A1)
- APOA4 (apolipoprotein A4)
- APOA5 (apolipoprotein A5)
- APOB (apolipoprotein B)
- APOC3 (apolipoprotein C3)
- APOE (apolipoprotein E)
- CD36 (CD36 molecule (CD36 blood group))
- CEL (carboxyl ester lipase)
- CES1 (carboxylesterase 1)
- CETP (cholesteryl ester transfer protein)
- CPT1A (carnitine palmitoyltransferase 1A)
- CPT1B (carnitine palmitoyltransferase 1B)
- CPT2 (carnitine palmitoyltransferase 2)
- DGAT1 (diacylglycerol O-acyltransferase 1)
- DGAT2 (diacylglycerol O-acyltransferase 2)
- LIPA (lipase A, lysosomal acid type)
- LIPC (lipase C, hepatic type)
- LIPE (lipase E, hormone sensitive type)
- LIPF (lipase F, gastric type)
- LIPG (lipase G, endothelial type)
- LPL (lipoprotein lipase)
- MGLL (monoglyceride lipase)
- MOGAT1 (monoacylglycerol O-acyltransferase 1)
- MOGAT2 (monoacylglycerol O-acyltransferase 2)
- MOGAT3 (monoacylglycerol O-acyltransferase 3)
- MTTP (microsomal triglyceride transfer protein)
- P4HB (prolyl 4-hydroxylase subunit beta)
- PLB1 (phospholipase B1)
- PNLIP (pancreatic lipase)
- PNLIPRP1 (pancreatic lipase related protein 1)
- PNLIPRP2 (pancreatic lipase related protein 2 (gene/pseudogene))
- PNPLA3 (patatin like domain 3, 1-acylglycerol-3-phosphate O-acyltransferase)
- PNPLA4 (patatin like domain 4, phospholipase and triacylglycerol lipase)
- SLC27A1 (solute carrier family 27 member 1)

Gene list: TG(18:2(9Z,12Z)/14:0/18:3(6Z,9Z,12Z))
Link: http://www.hmdb.ca/metabolites/HMDB52397
